# cardiogenetic disease

Organism: Homo sapiens
Source: GenCC gene-disease validity submissions

Shown not to apply (1):
- CACNB2 (calcium voltage-gated channel auxiliary subunit beta 2): disputed evidence (autosomal dominant, ClinGen) PMID:17224476 PMID:17556655

Identifier: MONDO:0100547
